VIP1 binding targets
Arabidopsis thaliana, Plant Cistrome DAP-seq (O'Malley et al. 2016)

Family: bZIP
Product: VIRE2-interacting protein 1
GEO sample: GSM1925791
Assay: DAP-seq on native, methylated leaf genomic DNA
Peaks: 1523
Target rule: peak summit from 1,000 bp upstream to 200 bp downstream of the gene start

Genes with a peak near their start (529):
ABCB6, ABCG25, ABCG35, ABCI13, ABCI18, ACT11, ADSS, AGL23, AGL28, AGL41, AGL86, AGP1, AGP12, AGP15, AGP16, AGP2, AGP21, AGP24, ALS3, ANK6, ANN6, APC1, APO3, ARF16, ARI10,
ARO2, ASF1B, AT1G01540, AT1G02816, AT1G03020, AT1G03022, AT1G04500, AT1G04501, AT1G05710, AT1G06750, AT1G06840, AT1G07050, AT1G07280, AT1G07310, AT1G07870, AT1G08440, AT1G09794, AT1G09900, AT1G10020, AT1G10990, AT1G11380, AT1G11550, AT1G11560, AT1G12390, AT1G12600,
AT1G13680, AT1G14770, AT1G16290, AT1G16480, AT1G16489, AT1G17430, AT1G18680, AT1G19490, AT1G20015, AT1G20970, AT1G21140, AT1G22065, AT1G22570, AT1G22680, AT1G22690, AT1G22882, AT1G25275, AT1G26200, AT1G26790, AT1G26795, AT1G28770, AT1G28780, AT1G28790, AT1G30440, AT1G30690,
AT1G30795, AT1G31270, AT1G31370, AT1G31410, AT1G42980, AT1G44608, AT1G50100, AT1G50440, AT1G50590, AT1G52540, AT1G52565, AT1G54095, AT1G54215, AT1G54775, AT1G55430, AT1G56030, AT1G60130, AT1G61430, AT1G61750, AT1G61900, AT1G63850, AT1G68440, AT1G68552, AT1G68580, AT1G70220,
AT1G71020, AT1G71360, AT1G72140, AT1G72510, AT1G72700, AT1G72790, AT1G73110, AT1G75388, AT1G75420, AT1G76190, AT1G76400, AT1G76405, AT1G76620, AT1G77525, AT1G78520, AT1G79090, AT2G01010, AT2G01023, AT2G01667, AT2G01820, AT2G02620, AT2G02690, AT2G03360, AT2G04930, AT2G08986,
AT2G16668, AT2G20142, AT2G22420, AT2G23390, AT2G23690, AT2G25070, AT2G27670, AT2G28450, AT2G28460, AT2G31010, AT2G31730, AT2G32070, AT2G32820, AT2G34000, AT2G34100, AT2G36240, AT2G36370, AT2G36724, AT2G37540, AT2G38780, AT2G38920, AT2G39950, AT2G41170, AT2G41830, AT2G43150,
AT2G44500, AT2G44735, AT2G44920, AT2G44925, AT2G46040, AT2G46050, AT2G46150, AT2G46490, AT2G47780, AT3G02880, AT3G03828, AT3G03847, AT3G04150, AT3G04732, AT3G05905, AT3G06270, AT3G06435, AT3G07070, AT3G07760, AT3G08020, AT3G09950, AT3G09960, AT3G11370, AT3G11780, AT3G11800,
AT3G12100, AT3G12590, AT3G13223, AT3G13224, AT3G13310, AT3G14470, AT3G14860, AT3G14870, AT3G15359, AT3G16851, AT3G17270, AT3G17670, AT3G21620, AT3G21945, AT3G24790, AT3G26240, AT3G27390, AT3G27480, AT3G28670, AT3G43220, AT3G46150, AT3G46160, AT3G46360, AT3G49220, AT3G49990,
AT3G51980, AT3G51990, AT3G52565, AT3G52570, AT3G53080, AT3G53400, AT3G53402, AT3G55700, AT3G55860, AT3G55870, AT3G56810, AT3G57100, AT3G57110, AT3G58165, AT3G58640, AT3G58795, AT3G59130, AT3G60470, AT3G62310, AT3G62360, AT3G62370, AT3G62422, AT3G62570, AT3G63540, AT4G00955,
AT4G01210, AT4G01260, AT4G03827, AT4G05590, AT4G08360, AT4G08593, AT4G08949, AT4G10820, AT4G13130, AT4G15710, AT4G16970, AT4G17180, AT4G18220, AT4G19130, AT4G20250, AT4G21170, AT4G22350, AT4G22360, AT4G23440, AT4G24050, AT4G24100, AT4G24290, AT4G27560, AT4G27850, AT4G28088,
AT4G29440, AT4G31000, AT4G31408, AT4G31410, AT4G32080, AT4G32790, AT4G33390, AT4G33420, AT4G33620, AT4G33870, AT4G35070, AT4G36590, AT4G36600, AT4G37895, AT4G38401, AT4G39040, AT4G39530, AT5G02660, AT5G03660, AT5G04830, AT5G04840, AT5G06125, AT5G06350, AT5G07430, AT5G10340,
AT5G11350, AT5G12340, AT5G13890, AT5G15360, AT5G15620, AT5G19300, AT5G21910, AT5G22550, AT5G22680, AT5G22690, AT5G22820, AT5G23460, AT5G23535, AT5G25240, AT5G27330, AT5G27340, AT5G37010, AT5G40340, AT5G42360, AT5G42700, AT5G43030, AT5G44310, AT5G44770, AT5G45480, AT5G46013,
AT5G46040, AT5G46325, AT5G47020, AT5G47180, AT5G47590, AT5G47635, AT5G48657, AT5G48660, AT5G51900, AT5G52280, AT5G53270, AT5G54050, AT5G55650, AT5G55770, AT5G56140, AT5G56590, AT5G57340, AT5G57345, AT5G57610, AT5G58400, AT5G60280, AT5G60990, AT5G61220, AT5G61228, AT5G61660,
AT5G61940, AT5G61997, AT5G64230, AT5G64550, AT5G64552, AT5G64650, AT5G64910, AT5G65900, AT5G65950, AT5G66052, AT5G66440, AT5G67120, AT5G67488, ATARCA, ATCOAE, ATCTH, ATG18B, ATN, ATR2, ATU2AF35A, BAG2, BAG3, BGAL9, BME3, BPS2,
BRG3, BSK3, BSL1, BT4, BXL2, BZIP34, bZIP44, BZIP53, BZIP61, Cand1, CAT3, CCS52A2, CDF1, CHY1, CIPK23, COBL6, COR413-PM1, CRCK2, CRF10, CXE18, CYCP1;1, CYCP3;2, CYP705A19, CYP710A4, CYP76C6,
CYP84A4, CYP86A7, DND1, DR4, DUO1, EMB1135, EMB2763, EMB2765, EMB975, ENOC, ERF-1, ESE1, EXGT-A3, EXL2, EXL3, EXLA1, EXLA2, EXO70A1, EXO70E2, FAO3, FEI1, FLA9, FLS2, FNR1, FRS11,
FTM1, GAPCP-2, GATL4, GAUT2, GBF1, GBF2, GDU1, GIP1, GR1, GTE7, HCA2, HKL1, HLS1, HUB2, IAA16, INT3, IRE1A, KLCR2, LAX2, LBD15, LCBK2, LGT8, LGT9, LHY, LNG2,
LON3, LPAT2, LRX3, LSU2, LTPG2, MAP18, MBR1, MCA1, MEE26, MEE31, MGT10, MIR822, MKK6, MLP329, MOB1-like, MVD1, MYB70, MYB73, MYB77, MYBR1, NAC047, NDA1, NET3A, NF-YA10, NF-YB2,
NFD4, NRT2.2, NRT2.3, NUDT16, OPT6, PA2, PAA2, PANK1, PCAP1, PDE331, PDV1, PERK1, PGSIP1, Phox4, PIP2B, PIRL4, PLA2A, PLP4, PMSR2, PP2C74, PSK3, PUB9, PUM3, RAB8C, RABA1f,
RABG3E, RAN1, RANGAP1, RBP-DR1, RIC3, RPA70D, RPL4, RRTF1, RSL4, RTFL20, SAMC1, SARD1, SAUR26, SEC6, SGR2, SHH1, SK2, SK41, SKS2, SMB, SOFL1, SPA3, SPL12, STP1, STY17,
SWEET10, SWN, SYP71, TBL39, TED4, TEX1, TMK1, TOM2A, TOM7-2, TPL, TPR2, TPS7, TUB5, TUB7, UBC22, UBC28, UGT73C7, WNK3, WOX12, WRI1, WRKY11, WRKY35, XTH10, XTH15, XTH24,
XTH9, XYP2, YLMG2, ZIP10
